Pathway: Sulindac Action Pathway
Species: Homo sapiens
Database: PathWhiz, Enrichment Map gene sets
Identifier: PW000136

Genes (29):
PLA2G4B ALOX5 LTC4S PTGIS CYP4F8 TBXAS1 PTGS2 PTGS1 ALOX15B CYP4A11 CYP2J2 EPHX2 AKR1C3 PTGES GGT1 PTGDS PRXL2B CYP2E1 CYP4F2 GPX1 ALOX12B CYP2B6 LTA4H ALOX12 ALOX15
CBR1 CYP4F3 CYP2C8 CYP2U1
